Organism: Pseudomonas aeruginosa PAO1
Source: Gene Ontology annotations
Aspect: biological process
Evidence codes: IBA biological aspect of ancestor

Genes annotated directly (1):
- ansB (glutaminase-asparaginase): involved in, IBA

GO term: L-asparagine catabolic process
The chemical reactions and pathways resulting in the breakdown of L-asparagine.
Identifier: GO:0006530
Synonyms: asparagine breakdown; asparagine catabolism; asparagine degradation
Parent terms: is a amino acid catabolic process; is a proteinogenic amino acid catabolic process
